microRNA set: IGSF6
Species: Homo sapiens
Database: miEAA, miRTarBase mature

microRNAs (47):
- hsa-miR-6511a-5p
- hsa-miR-4695-3p
- hsa-miR-887-5p
- hsa-miR-450a-1-3p
- hsa-miR-6736-3p
- hsa-miR-3913-5p
- hsa-miR-7106-5p
- hsa-miR-30c-1-3p
- hsa-miR-4514
- hsa-miR-6742-3p
- hsa-miR-6787-3p
- hsa-miR-4284
- hsa-miR-6852-5p
- hsa-miR-4793-5p
- hsa-miR-7977
- hsa-miR-4269
- hsa-miR-4772-3p
- hsa-miR-3689b-3p
- hsa-miR-30b-3p
- hsa-miR-6799-5p
- hsa-miR-6890-3p
- hsa-miR-6785-5p
- hsa-miR-26b-5p
- hsa-miR-6513-5p
- hsa-miR-6780a-5p
- hsa-miR-383-3p
- hsa-miR-149-3p
- hsa-miR-3689a-3p
- hsa-miR-6788-5p
- hsa-miR-3689c
- hsa-miR-30c-2-3p
- hsa-miR-1304-3p
- hsa-miR-939-3p
- hsa-miR-1273h-5p
- hsa-miR-3122
- hsa-miR-4742-5p
- hsa-miR-6883-5p
- hsa-miR-4692
- hsa-miR-1910-3p
- hsa-miR-205-3p
- hsa-miR-6715b-5p
- hsa-miR-24-3p
- hsa-miR-15a-3p
- hsa-miR-4728-5p
- hsa-miR-6783-3p
- hsa-miR-1343-3p
- hsa-miR-6779-5p
